GO term: L-phenylalanine catabolic process
Species: Arabidopsis thaliana
Database: Gene Ontology annotations
Description: The chemical reactions and pathways resulting in the breakdown of L-phenylalanine.
Identifier: GO:0006559
Synonyms: L-phenylalanine breakdown; L-phenylalanine catabolism; L-phenylalanine degradation
Parent terms: is a amino acid catabolic process; is a aromatic amino acid catabolic process; is a proteinogenic amino acid catabolic process
Aspect: biological process
Evidence codes: IBA biological aspect of ancestor; IDA direct assay; IEA electronic annotation; IGI genetic interaction

Genes annotated directly (6):
- HGO (homogentisate 1,2-dioxygenase): involved in, IEA; IBA
- AAS (Pyridoxal phosphate (PLP)-dependent transferases superfamily protein): acts upstream of or within, IDA PMID:23204519
- GSTZ1 (glutathione S-transferase zeta 1): involved in, IBA
- GSTZ2 (glutathione S-transferase (class zeta) 2): involved in, IBA
- AT1G12050 (fumarylacetoacetase): involved in, IBA; IEA
- PAL2 (phenylalanine ammonia-lyase 2): acts upstream of or within, IGI with PAL2 PMID:15377757 | involved in, IGI with PAL1 PMID:15377757; IEA

Genes annotated directly: involved in, IEA (5):
AT5G36160, PAL1, PAL3, PAL4, PDS1
